Curated Gene Ontology annotations of one organism
Evidence codes: ISS sequence or structural similarity

glycerol kinase activity (molecular function, GO:0004370)
- glpK (Glycerol kinase): enables, ISS

glycerol metabolic process (biological process, GO:0006071)
- glpK: involved in, ISS

Organism: Rhodospirillum centenum SW
